# HSDL2

Organism: Homo sapiens
Source: miEAA, NPInter mature

microRNAs (45):
hsa-miR-1197, hsa-miR-1264, hsa-miR-1297, hsa-miR-1303, hsa-miR-2053, hsa-miR-2117, hsa-miR-22-3p, hsa-miR-224-3p, hsa-miR-26a-2-3p, hsa-miR-26b-3p, hsa-miR-302d-3p, hsa-miR-3119, hsa-miR-3143, hsa-miR-3158-3p, hsa-miR-3180-3p, hsa-miR-3189-3p, hsa-miR-328-3p, hsa-miR-340-3p, hsa-miR-362-3p, hsa-miR-374a-3p, hsa-miR-374b-3p, hsa-miR-409-3p, hsa-miR-410-3p, hsa-miR-4268, hsa-miR-4275,
hsa-miR-4327, hsa-miR-4465, hsa-miR-448, hsa-miR-495-3p, hsa-miR-498-5p, hsa-miR-500b-5p, hsa-miR-502-3p, hsa-miR-516a-3p, hsa-miR-516b-3p, hsa-miR-517b-3p, hsa-miR-520g-3p, hsa-miR-520h, hsa-miR-554, hsa-miR-5688, hsa-miR-569, hsa-miR-589-3p, hsa-miR-590-3p, hsa-miR-635, hsa-miR-642a-5p, hsa-miR-892a
